Organism: Mus musculus
Source: miEAA, GO Annotations indirect mature

microRNAs (9):
- mmu-miR-301b-3p
- mmu-miR-26a-5p
- mmu-miR-362-5p
- mmu-miR-34b-5p
- mmu-miR-7b-5p
- mmu-miR-329-3p
- mmu-miR-362-3p
- mmu-miR-181a-5p
- mmu-miR-124-3p

microRNA set: proton-transporting V-type ATPase complex (GO:0033176)
